striated muscle contraction (GO:0006941)
Danio rerio, FishEnrichr library GO Biological Process GeneRIF Predicted zscore

Set type: genes predicted for the term from their co-expression with genes already linked to it

Genes (102):
actc2 actn2b adgra2 akt2 amotl2a atp1a2a atp2a1 bmp10 cap2 cav1 cav3 cavin1b cdh2 cdh5 cdon chrnd col11a2 col12a1a col18a1a col1a1b col2a1b col4a5 col4a6 creb3l2 dlst
dmd dtnba dusp6 fbn3 fermt2 frem3 gapdh gata4 gata5 hmcn2 hspb11 hspb7 hspg2 il6st inppl1a itga5 itgb1a jam3b kcnh6a ldb3a lrrc39 macf1a mcamb mef2ca meis1b
mical2a mmp15b msrb3 mustn1b mybpc1 mybpc2b myf6 myh10 mylpfa myo18aa myo18ab myo1cb ngs nme2b.2 notch1b nppa nppb pdlim7 pgk1 plod1a plxnb2a.1 popdc1 popdc2 ppp2r3a rapsn
rbm24a rbm24b rnf207b rock2a rtn4a sgca slit3 smad1 smyd1a smyd1b smyhc1 tbx5a tgfb2 tgfb3 tmod4 tnnt2a tnnt3a tpm4a trim63a trpv4 unc45b uqcrb vclb vdac2 wwtr1
yap1 zeb1b
